abnormal fibrocartilage morphology
Mus musculus, Mouse Genome Informatics, Mammalian Phenotype annotations of single-gene genotypes

any structural anomaly of the nonvascular, resilient, flexible connective tissue containing thick bundles of collagenous fibers; found primarily in intervertebral disks

Identifier: MP:0006431
Synonyms: abnormal fibrous cartilage morphology
Parent terms: is a abnormal cartilage morphology

Genes whose perturbation gives this phenotype (3):
- Clec4a2 (C-type lectin domain family 4, member a2): Clec4a2<tm1Yiw>/Clec4a2<tm1Yiw> PMID:18204462
- Phex (phosphate regulating endopeptidase homolog, X-linked): Phex<Hyp>/? PMID:23038738
- Platr4 (pluripotency associated transcript 4): Platr4<em#Dlsp>/Platr4<em#Dlsp> PMID:36347239
